germ cell compartment size variant
Caenorhabditis elegans, WormBase phenotype annotations

Any variation in germ cell compartment size compared to control.

Identifier: WBPhenotype:0001973
Parent terms: is a germ cell compartment morphology variant
Child terms with annotated genes: germ cell compartment small (60); germ cell compartment large (27)

Genes whose perturbation gives this phenotype (169):
- D2005.1: (RNAi) WBPaper00038381
- unc-45: (RNAi) WBPaper00038381
- gna-2: (RNAi) WBPaper00038381
- let-767: (RNAi) WBPaper00038381
- cwf-19L2: (RNAi) WBPaper00038381
- rab-8: (RNAi) WBPaper00038381
- srpa-68: (RNAi) WBPaper00038381
- sec-24.1: (RNAi) WBPaper00038381
- cyb-3: (RNAi) WBPaper00038381
- wee-1.3: (RNAi) WBPaper00038381
- pcf-11: (RNAi) WBPaper00038381
- gck-1: (RNAi) WBPaper00038381
- ZK686.3 (putative dolichyl-diphosphooligosaccharide--protein glycosyltransferase subunit 3): (RNAi) WBPaper00038381
- snr-1: (RNAi) WBPaper00038381
- pgm-3: (RNAi) WBPaper00038381
- hsp-90: (RNAi) WBPaper00038381
- gld-3: (RNAi) WBPaper00038381
- vps-45: (RNAi) WBPaper00038381
- iff-1: (RNAi) WBPaper00038381
- hel-1: (RNAi) WBPaper00038381
- ccf-1: (RNAi) WBPaper00038381
- mam-4: (RNAi) WBPaper00038381
- ZC376.8: (RNAi) WBPaper00038381
- cyk-3: (RNAi) WBPaper00038381
- sly-1: (RNAi) WBPaper00038381
- vha-14: (RNAi) WBPaper00038381
- gfat-2: (RNAi) WBPaper00038381
- ubq-1 (Ubiquitin-related): (RNAi) WBPaper00038381
- dhc-1: (RNAi) WBPaper00038381
- Y32G9B.1 (DUF148 domain-containing protein;Ntox28 domain-containing protein;STI1 domain-containing protein): (RNAi) WBPaper00038381
- air-1: (RNAi) WBPaper00038381
- gld-2: (RNAi) WBPaper00038381
- let-502: (RNAi) WBPaper00038381
- gld-1: (RNAi) WBPaper00038381
- vha-12: (RNAi) WBPaper00038381
- ptc-1: (RNAi) WBPaper00038381
- ifet-1: (RNAi) WBPaper00038381
- spk-1: (RNAi) WBPaper00038381
- uri-1: (RNAi) WBPaper00038381
- sca-1: (RNAi) WBPaper00038381
- stt-3: (RNAi) WBPaper00038381
- adr-1: (RNAi) WBPaper00038381
- lmn-1 (Lamin-1): (RNAi) WBPaper00038381
- tbg-1: (RNAi) WBPaper00038381
- vtip-1: (RNAi) WBPaper00038381
- ostd-1: (RNAi) WBPaper00038381
- gfat-1: (RNAi) WBPaper00038381
- aps-1 (AP complex subunit sigma): (RNAi) WBPaper00038381
- rpl-23: (RNAi) WBPaper00038381
- pas-4 (Proteasome subunit alpha type-7): (RNAi) WBPaper00038381
- rpn-7: (RNAi) WBPaper00038381
- mdt-18: (RNAi) WBPaper00038381
- Y51A2A.4: (RNAi) WBPaper00038381
- copa-1: (RNAi) WBPaper00038381
- fbxa-215 (F-box domain-containing protein): (RNAi) WBPaper00038381
- sec-16A.1: (RNAi) WBPaper00038381
- sec-23 (Protein transport protein SEC23): (RNAi) WBPaper00038381
- egg-6: (RNAi) WBPaper00038381
- hmgs-1: (RNAi) WBPaper00038381
- Y51H7C.41: (RNAi) WBPaper00038381
- copb-2: (RNAi) WBPaper00038381
- F35C5.3: (RNAi) WBPaper00038381
- F21D5.7: (RNAi) WBPaper00038381
- smgl-1: (RNAi) WBPaper00038381
- F22G12.3: (RNAi) WBPaper00038381
- fem-3 (Sex-determination protein fem-3): (RNAi) WBPaper00038381
- nhr-23: (RNAi) WBPaper00038381
- Y41E3.1: (RNAi) WBPaper00038381
- knl-2: (RNAi) WBPaper00038381
- snr-6 (putative small nuclear ribonucleoprotein E): (RNAi) WBPaper00038381
- efr-3: (RNAi) WBPaper00038381
- zmp-2 (Matrix metalloproteinase-B): (RNAi) WBPaper00038381
- cyk-4: (RNAi) WBPaper00038381
- etc-1: (RNAi) WBPaper00038381
- algn-2: (RNAi) WBPaper00038381
- C47G2.3: (RNAi) WBPaper00038381
- kin-19: (RNAi) WBPaper00038381
- snx-14: (RNAi) WBPaper00038381
- szy-4: (RNAi) WBPaper00038381
- hcp-3 (Histone H3-like centromeric protein hcp-3): (RNAi) WBPaper00038381
- nud-1: (RNAi) WBPaper00038381
- 21ur-14273: (allele) WBPaper00045724
- Y54G2A.15: (RNAi) WBPaper00038381
- snap-29: (RNAi) WBPaper00038381
- Y57G7A.5: (RNAi) WBPaper00038381
- acs-1: (RNAi) WBPaper00038381
- agef-1: (RNAi) WBPaper00038381
- cogc-4: (RNAi) WBPaper00038381
- atx-2: (RNAi) WBPaper00038381
- egg-4: (RNAi) WBPaper00038381
- sec-12: (RNAi) WBPaper00038381
- vha-13: (RNAi) WBPaper00038381
- cyk-7: (RNAi) WBPaper00038381
- kin-18: (RNAi) WBPaper00038381
- copd-1: (RNAi) WBPaper00038381
- snap-1: (RNAi) WBPaper00038381
- dvc-1: (RNAi) WBPaper00038381
- pbs-2: (RNAi) WBPaper00038381
- clec-208: (RNAi) WBPaper00038381
- rpn-6.1: (RNAi) WBPaper00038381
- vha-19: (RNAi) WBPaper00038381
- fasn-1: (RNAi) WBPaper00038381
- hsp-1: (RNAi) WBPaper00038381
- atln-1: (RNAi) WBPaper00038381
- lam-1: (RNAi) WBPaper00038381
- sec-24.2: (RNAi) WBPaper00038381
- E02H9.3: (RNAi) WBPaper00038381
- nhr-8: (allele) WBPaper00045724
- act-4: (RNAi) WBPaper00038381
- hrpr-1: (RNAi) WBPaper00038381
- cap-1: (RNAi) WBPaper00038381
- pas-3 (Proteasome subunit alpha type-4): (RNAi) WBPaper00038381
- ptr-2: (RNAi) WBPaper00038381
- lin-41: (RNAi) WBPaper00038381
- C49A9.9: (RNAi) WBPaper00038381
- eef-2: (RNAi) WBPaper00038381
- T05G5.17: (RNAi) WBPaper00038381
- tat-5: (RNAi) WBPaper00038381
- cgh-1: (RNAi) WBPaper00038381
- nhr-25: (RNAi) WBPaper00038381
- Y57E12AL.6: (RNAi) WBPaper00038381
- rpt-1: (RNAi) WBPaper00038381
- noca-1: (RNAi) WBPaper00038381
- ran-1: (RNAi) WBPaper00038381
- C37C3.2: (RNAi) WBPaper00038381
- ran-2: (RNAi) WBPaper00038381
- T01C3.11: (RNAi) WBPaper00038381
- egg-5: (RNAi) WBPaper00038381
- mfsd-13.2: (RNAi) WBPaper00038381
- syx-5: (RNAi) WBPaper00038381
- pas-5: (RNAi) WBPaper00038381
- paa-1: (RNAi) WBPaper00038381
- vha-10: (RNAi) WBPaper00038381
- fos-1: (RNAi) WBPaper00038381
- C36A4.4: (RNAi) WBPaper00038381
- sar-1: (RNAi) WBPaper00038381
- rpt-4: (RNAi) WBPaper00038381
- spin-2: (RNAi) WBPaper00038381
- vha-1: (RNAi) WBPaper00038381
- evl-20: (RNAi) WBPaper00038381
- rpsa-1: (RNAi) WBPaper00038381
- oma-1: (RNAi) WBPaper00038381
- lin-45: (RNAi) WBPaper00038381
- uba-1: (RNAi) WBPaper00038381
- rga-3: (RNAi) WBPaper00038381
- F48G7.5: (RNAi) WBPaper00038381
- C11E4.6: (RNAi) WBPaper00038381
- nssp-34 (neuronal small secreted protein): (RNAi) WBPaper00038381
- rpt-3: (RNAi) WBPaper00038381
- tpxl-1: (RNAi) WBPaper00038381
- ani-2: (RNAi) WBPaper00038381
- rog-1: (RNAi) WBPaper00038381
- ZC247.1: (RNAi) WBPaper00038381
- T02H6.3: (RNAi) WBPaper00038381
- T04A8.7: (RNAi) WBPaper00038381
- act-5 (Actin): (RNAi) WBPaper00038381
- cdc-25.1: (RNAi) WBPaper00038381
- let-526: (RNAi) WBPaper00038381
- npp-7: (RNAi) WBPaper00038381
- snr-4: (RNAi) WBPaper00038381
- dut-1: (RNAi) WBPaper00038381
- nmt-1: (RNAi) WBPaper00038381
- ppk-1: (RNAi) WBPaper00038381
- hmgr-1: (RNAi) WBPaper00038381
- eif-3.D: (RNAi) WBPaper00038381
- tba-1 (Tubulin alpha chain): (RNAi) WBPaper00038381
- mog-7: (RNAi) WBPaper00038381
- rpc-2: (RNAi) WBPaper00038381
- ints-4: (RNAi) WBPaper00038381

Further genes annotated to more specific terms (25):
dyn-1, npp-10, rpc-25, tads-1, tln-1, rps-24, K07F5.14, cct-7, erfa-1, pas-6, rike-1, T07A9.14, inx-14, teg-4, rbx-1, let-70, unc-32, ccm-3, cdk-1, ned-8, bud-31, cct-8, puf-3, rab-11.1, oops-1
